# LIMS3

Organism: Homo sapiens
Source: miEAA, miRTarBase mature

microRNAs (12):
hsa-miR-382-3p, hsa-miR-5191, hsa-miR-520f-5p, hsa-miR-6833-3p, hsa-miR-4768-5p, hsa-miR-1261, hsa-miR-552-5p, hsa-miR-889-3p, hsa-miR-4729, hsa-miR-4684-5p, hsa-miR-5696, hsa-miR-6809-3p
